Organism: Sus scrofa
Source: Gene Ontology annotations
Aspect: biological process
Evidence codes: IBA biological aspect of ancestor; IEA electronic annotation

Genes annotated directly (2):
- HARS2: involved in, IEA; IBA
- HARS1: involved in, IEA; IBA

GO term: histidyl-tRNA aminoacylation
The process of coupling histidine to histidyl-tRNA, catalyzed by histidyl-tRNA synthetase. The histidyl-tRNA synthetase is a class-II synthetase. The activated amino acid is transferred to the 3''-OH group of a histidine-accetping tRNA.
Identifier: GO:0006427
Parent terms: is a tRNA aminoacylation for protein translation
